Organism: Homo sapiens
Source: DISEASES (Jensen lab), knowledge channel; confidence from 1 to 5

Genes annotated directly (2):
- SELENON (selenoprotein N): confidence 5, MedlinePlus
- RYR1 (ryanodine receptor 1): confidence 5, MedlinePlus

Term: congenital myopathy 1B
A congenital myopathy that is characterized by multiple areas of reduced mitochondrial oxidative activity running along a limited extent of the longitudinal axis of the muscle fiber, so-called 'minicores' and that has material basis in homozygous or compound heterozygous mutation in the RYR1 gene on chromosome 19q13. Multiminocore disease is broadly classified into four groups: classic form, moderate form with hand involvement, antenatal form with arthrogryposis multiplex congenita, and ophthalmoplegic form.
Identifier: DOID:0080991
Synonyms: autosomal recessive congenital myopathy 1B; CMYO1B; CMYP1B; CONGENITAL MULTICORE MYOPATHY WITH EXTERNAL OPHTHALMOPLEGIA; minicore disease; minicore myopathy
Parent terms: is a congenital myopathy; is a congenital structural myopathy; is a ophthalmoplegia
